Transcription factor: HOXB1 (homeobox B1)
Species: Homo sapiens
Database: ChEA3 tissue library, urinary
Content: genes co-expressed with the factor in samples of this tissue

Co-expressed genes (300):
CYLC1, CYB5D2, ZSWIM2, AC004066.2, IGLVIV-65, AL022578.1, OR52J2P, REXO1L12P, RFPL4AP1, Z95114.7, RP11-529A4.12, CUL1P1, SPATS1, RP11-49P4.7, CH17-39B16.2, NMNAT1P5, RP11-493E3.2, LA16C-306E5.1, ABCB5, GXYLT1P2, U91328.2, DIRC1, RP11-24M17.5, RP3-468K18.7, AC104389.2,
RP11-475E11.9, RPL12P39, RP3-407E4.3, SAXO1, AD000671.6, MYBPH, BPIFA3, FAM221B, RPS3AP41, RP4-808O4.2, TMC5, RP11-481H12.1, DBP, RP11-109L13.5, AL358852.1, FGF6, C19orf48P, PMS2P2, RFESD, PAGE4, RP4-575N6.2, RP11-66N5.2, RP11-1099M24.8, CTD-2554C21.1, RP11-262M14.2,
KNCN, OPALIN, RP11-76E16.2, CTD-2192J16.24, RP11-540D14.8, RP11-342F17.2, HSPE1P5, SETP5, PMS2P7, RP11-119H12.5, TRAV13-2, USP12PX, PPP1R26P4, AP000857.2, CTD-2560C21.1, SLC22A10, MTND2P16, RAC1P1, PABPC1P12, C2CD4B, AC005559.3, NDUFS7, C19orf67, RP11-701H24.9, HSPB3,
GOLGA6B, HES7, RP11-257K9.8, MARK2P6, CLDND2, RP5-890O15.3, RBM14-RBM4, CYP11B2, CENPCP1, AC009517.2, GPR62, AC078899.3, MTND4LP30, ZNF324B, UST, SNHG32, RP11-435I10.5, RP11-584P21.4, CTD-2006C1.13, MRPS28, ETV2, CTD-2515H24.1, RP11-236P24.1, MAGED4, RPL21,
MORN5, H3C6, Z83313.1, H2BC6, RP11-345J4.3, MYF6, ZBED8, TRO, AC104389.1, RP11-229P13.27, TCF3P1, CTC1, ZNF628, CTD-2553L13.7, EPM2A, SEPTIN7P9, SDR42E2, FSCB, RAP2CP1, PROCA1, MADCAM1, ZNF75A, UBAP2, RP11-210K20.6, EEF1A1P33,
WBP1, ZNF575, C12orf57, C17orf78, COQ10BP2, RP11-201K10.3, SHF, H4C9, DEFA3, BIN3, CASP5, FUT7, TTC33, H2BC7, HPGDS, SUMO2P17, RP11-628J14.1, RPL21P120, CLEC3B, TBX5, FAM86GP, HOXD12, CCT6B, ZNF540, LIN37,
CTD-2105E13.6, RP11-1084J3.1, RPE65, RTL1, HES5, MRPL55, AC004386.4, CBLN4, LNP1, CDNF, CSKMT, TPMTP1, MTERF2, AOC4P, KLF4P1, RP11-490H24.5, DAZAP2, ARHGEF40, RP11-178C3.8, KLHDC2, MYL1, SNHG33, CRYZP2, CBX3P9, BOLA1,
RBMX, RP11-618N24.1, CFAP77, SLC7A10, INHBC, TMUB2, CH17-270A2.2, RP11-54F2.1, HTATSF1P1, MXRA5Y, RPL23A, CSRP3, NEK8, LTC4S, C10orf105, LRRN2, H2AC8, COX7C, FAM90A17, ZC2HC1C, HOXA10-HOXA9, FDXACB1, SLC15A5, MPL, LMF1,
RP11-196G11.1, CHRNE, DUSP15, ING1, TMEM107, MYMK, TMEM253, IFT57, GFRA3, CRY2, RHOQP2, RPL31P58, COX4I2, H2BC15, RP11-380I10.2, ADAM1A, AMYP1, TMEM179B, HMGB3P22, AC010522.1, RP11-446H18.1, HSPB2, FAM163B, RP11-383F6.1, WRAP53,
ZNF565, PDSS2, AC004980.7, SLC16A5, NUDT16L1, RP11-211G3.2, HS6ST1, RP11-259P6.3, ENTPD8, C18orf32, GADD45B, HSD11B2, LRRC37A3, RIMBP3B, MUC1, SMIM5, BORCS6, BLTP3A, ATRAID, RP11-255B23.1, SLC45A1, ASB2, NHLRC4, VN1R2, MAP6,
AC018892.9, FSD2, CCAR1, GTF2IRD1P1, RP11-397J20.1, GAL3ST3, MRPL37P1, SCAND3, SLC38A6, CTD-3222D19.2, CACFD1, GPRC5C, MTMR9LP, RDH11, NPIPB7, POU2AF3, LYRM9, SERTAD3, RHBDD2, GGT6, CYP39A1, ELMO3, CA10, CDH16, SUOX,
AUH, IP6K2, SLU7, ESPNP, SCUBE2, ROGDI, TNNI1, SELENOW, AQP10, TMEM8B, SYNDIG1, TBC1D23, EMX1, TEF, DISP1, NOP58, H2BC10, ACTL10, RP11-154D6.2, EFCAB8, TMPRSS5, ATP6V1B1, BCAM, TMBIM6, PGAP3
